Abnormality of endocrine pancreas physiology
Homo sapiens, Human Phenotype Ontology gene annotations

A function abnormality of the endocrine pancreas.

Identifier: HP:0012093
Parent terms: is a Abnormality of the endocrine system; is a Abnormality of pancreas physiology
Child terms with annotated genes: Abnormality of the pancreatic islet cells (26)

Genes with this phenotype in their diseases (3):
- HJV (hemojuvelin BMP co-receptor): HJV or HAMP-related hemochromatosis (ORPHA:79230, occasional)
- HAMP (hepcidin antimicrobial peptide): HJV or HAMP-related hemochromatosis (ORPHA:79230, occasional)
- HNF1B (HNF1 homeobox B): HNF1B-related autosomal dominant tubulointerstitial kidney disease (ORPHA:93111, occasional)

Further genes annotated to more specific terms (26):
- ABCC8 (ATP binding cassette subfamily C member 8)
- CCND1 (cyclin D1)
- CDKN1B (cyclin dependent kinase inhibitor 1B)
- CDKN2B (cyclin dependent kinase inhibitor 2B)
- DIS3L2 (DIS3 like 3'-5' exoribonuclease 2)
- EIF2AK3 (eukaryotic translation initiation factor 2 alpha kinase 3)
- FAAP100 (FA core complex associated protein 100)
- FAH (fumarylacetoacetate hydrolase)
- GCGR (glucagon receptor)
- GCK (glucokinase)
- GPC3 (glypican 3)
- GPC4 (glypican 4)
- HNF4A (hepatocyte nuclear factor 4 alpha)
- INS (insulin)
- INSR (insulin receptor)
- KCNJ11 (potassium inwardly rectifying channel subfamily J member 11)
- LBR (lamin B receptor)
- MAFA (MAF bZIP transcription factor A)
- MEN1 (menin 1)
- PAX4 (paired box 4)
- PDX1 (pancreatic and duodenal homeobox 1)
- SLC16A1 (solute carrier family 16 member 1)
- STAT3 (signal transducer and activator of transcription 3)
- UCP2 (uncoupling protein 2)
- VHL (von Hippel-Lindau tumor suppressor)
- YY1 (YY1 transcription factor)
